microRNA set: menaquinone biosynthetic process (GO:0009234)
Species: Mus musculus
Database: miEAA, GO Annotations indirect mature

microRNAs (1):
mmu-miR-15a-5p
